PER1 (Homo sapiens): relations recorded in MSigDB transcription factor motif sets

PER1 has its expression controlled by AR; ARNT; ATF1; ATF2; ATF3; ATF6; CEBPA; CEBPB; CREB1 [PMID 9333243, 9427249, 14750904, 17994337]; DDIT3; E4F1; ELK1; ETS2; FOXO4; GABPA; GABPB2; HNF1A; HOXA4; JUN; LEF1; MAX; MAZ; MEF2A; MYB; MYC.
PER1 has its expression controlled by MYOD1; RUNX1; SOX9; SP1; TCF3.